Organism: Homo sapiens
Source: miEAA, NPInter mature

microRNAs (35):
- hsa-miR-126-3p
- hsa-miR-129-2-3p
- hsa-miR-1290
- hsa-miR-181a-3p
- hsa-miR-181b-5p
- hsa-miR-181c-3p
- hsa-miR-181d-5p
- hsa-miR-199a-3p
- hsa-miR-199b-3p
- hsa-miR-2053
- hsa-miR-222-3p
- hsa-miR-26a-1-3p
- hsa-miR-26a-2-3p
- hsa-miR-300
- hsa-miR-3121-3p
- hsa-miR-3129-5p
- hsa-miR-3171
- hsa-miR-342-3p
- hsa-miR-377-3p
- hsa-miR-381-3p
- hsa-miR-4262
- hsa-miR-4282
- hsa-miR-494-3p
- hsa-miR-499a-3p
- hsa-miR-509-3p
- hsa-miR-543
- hsa-miR-548c-3p
- hsa-miR-556-3p
- hsa-miR-569
- hsa-miR-633
- hsa-miR-656-3p
- hsa-miR-664a-3p
- hsa-miR-770-5p
- hsa-miR-9-3p
- hsa-miR-936

microRNA set: NUDT12
